GSK579289A
Homo sapiens, Probes & Drugs

Targets (13):
- KDR (kinase insert domain receptor): biochemical pActivity 5.92
- MAP3K1 (mitogen-activated protein kinase kinase kinase 1): inhibitor; biochemical pActivity 5.87
- NEK2 (NIMA related kinase 2): inhibitor; biochemical pActivity 7.68
- NEK9 (NIMA related kinase 9): inhibitor
- NUAK1 (NUAK family kinase 1): biochemical pActivity 5.7
- NUAK2 (NUAK family kinase 2): inhibitor; biochemical pActivity 6.22
- PAICS (phosphoribosylaminoimidazole carboxylase and phosphoribosylaminoimidazolesuccinocarboxamide synthase): inhibitor; biochemical pActivity 5.75
- PDGFRB (platelet derived growth factor receptor beta): biochemical pActivity 6.38
- PIK3CD (phosphatidylinositol-4,5-bisphosphate 3-kinase catalytic subunit delta): biochemical pActivity 6.36
- PIK3CG (phosphatidylinositol-4,5-bisphosphate 3-kinase catalytic subunit gamma): inhibitor; biochemical pActivity 5.99
- PIM1 (Pim-1 proto-oncogene, serine/threonine kinase): biochemical pActivity 6.51
- PLK1 (polo like kinase 1): inhibitor; biochemical pActivity 8.7; cellular pActivity 8.7
- PLK3 (polo like kinase 3): cellular pActivity 6.2
